Organism: Homo sapiens
Source: Enrichr library DisGeNET
Set type: genes associated with a disease
Resource: https://www.disgenet.org

Genes (45):
ADAMTS13, APOH, ATXN3, CD34, CPB2, EGF, F13A1, F2, F2R, F3, F5, F7, FGA, HMGB1, IL6, MBL2, MBL3P, MIR122, MMP10, MUC1, NCAM1, NLRC4, OTOR, OXT, PC,
PGR-AS1, PLAT, PMEL, PRH1, PRH2, PROC, PROS1, SERPINC1, SERPIND1, SERPINE1, SH3BP4, STIL, TAL1, TAT, TFPI, THBD, TNF, TSPAN8, VTN, ZFP36

Set: Disseminated Intravascular Coagulation
